Signature: Colon_Boyer06_116genes
Species: Homo sapiens
Database: GeneSigDB
Description: Table 1. 5-FU overlapping gene set * For both experiments  all genes on each array were initially normalized to the median signal intensity of that array. For 5-FU-treated samples  each gene on the 6  12  and 24 h arrays was then normalized to the median signal intensity of the respective gene on the 0 h (control) array. † In the experiment designed to compare basal gene expression in 5-FU-resistant and 5-FU-sensitive cells  each gene was normalized to the median signal intensity of the respective gene on all arrays
Tissue: Colon
Study organism: Human
Platform: affy_U133Plus2
Source paper: PMID 16510598, Table11

Genes (88):
AC109322.3, AKT3, ALKBH8, ANKRD11, ANKRD36B, AP4S1, APOBEC3C, ARL4C, ATG12, AVEN, BRIX1, CAV2, CCDC186, CCN3, CCNG2, CDC25A, CDC73, COL12A1, CPA4, CRIM1, DBF4, DDIT4, DDX39B, DICER1, DNER,
DUSP6, EFHD2, EREG, F3, FAM76B, FGF2, FNDC3B, FOLR1, GDF15, H4C3, HMGN5, HS6ST2, HYPK, IFITM1, IMPA2, JAG1, KLHL24, LIN54, MAMDC2, MAML2, MAN1A1, MAP2, MAST4, MKX, MPP7,
MTAP, NAF1, NBPF10, NCAM1, NOM1, NPM3, NRIP1, PDXK, PHF19, PLEKHB1, PNRC1, PPFIBP1, PPP3R1, PRPS2, PSMB10, RGS2, RRP15, SAT1, SEMA3A, SMCHD1, SMIM14, SNRNP48, SNTB1, SOX4, SWAP70,
SYTL2, TFDP1, TMEM33, TMEM74, TP53INP1, TPI1, TRIB2, TSR1, TTYH2, U2SURP, ZBTB18, ZBTB20, ZNF367
